Organism: Homo sapiens
Source: miEAA, miRTarBase mature

microRNAs (3):
- hsa-miR-193b-3p
- hsa-miR-18a-5p
- hsa-miR-18b-5p

microRNA set: CDCA5
